# PET complex

Organism: Dictyostelium discoideum
Source: Gene Ontology annotations
Aspect: cellular component
Evidence codes: IBA biological aspect of ancestor

A protein complex that is composed of at least EXD1, TDRD12 and some PIWI protein. The complex is required for MILI slicing-triggered biogenesis and loading of MIWI2 piRNAs.

Genes annotated directly (1):
- DDB_G0282387 (3'-5' exonuclease domain-containing protein): part of, IBA

Identifier: GO:1990923
Parent terms: is a protein-containing complex
